Gene set: Melanoma A-375 BTO:0002806 3hrs 50cm 300to1650 Rep4
Species: Homo sapiens
Database: Enrichr library ProteomicsDB 2020
Set type: proteins with high abundance in a cell line or tissue by mass spectrometry
Resource: https://www.proteomicsdb.org/

Genes (161):
POGK, SLC4A7, FMNL3, SF1, CNIH4, CBFA2T2, TOMM6, REST, ACTB, SPATS2L, SNX14, PXN, NAF1, CDK2AP1, UBE2N, BCOR, CMTM7, SPRY4, TOMM22, HMGA2, CSPP1, PYGB, ELOVL1, TCF7L2, PHF12,
MELTF, HNRNPK, R3HDM4, SREBF2, NES, PRR14L, RGL2, NUCKS1, SVIL, S100A6, EIF4EBP1, STARD13, ZBTB2, S100A1, SOD3, INPP5F, EVI5, PACSIN3, MAVS, GSK3B, PLXNA2, C1QBP, GNAS, AHDC1, METTL2A,
EPC1, ARHGAP39, PPM1G, S100B, DHPS, ANPEP, SH3PXD2A, TNRC18, RNF5, CASZ1, PDLIM3, TBX3, XIRP2, TPCN1, BANF1, MTAP, SH3BGRL3, DPY30, BARD1, PRKD1, ERO1B, NDEL1, CSPG4, WNK4, LYST,
FARP1, SOX10, MANSC4, RTN4, ITGB8, UBXN6, SLC26A2, SYNM, FBXO11, FAAP100, IFT81, ACY1, H1-2, THEM4, PHC2, BPNT2, LARP6, AKT3, LMTK2, LMNA, TTC21B, QDPR, HPCAL1, TUBB3, BTF3L4,
GTF2IRD1, PLOD3, BSCL2, PRKCSH, GTF2H5, CAPS, GNAO1, LOXL4, DAP, HAPLN1, LYPLA2, STOML2, HDGF, FCER1G, NPM1, MOCOS, POLI, SEC61G, CNTNAP1, KHDRBS1, FSD1, CA5B, SERBP1, IL13RA2, SIK2,
CADM4, PHF21A, CNP, RPS15, PRAF2, USP40, SIX5, HSBP1, GNG12, CABP7, MAGEA4, STRA6, TRERF1, ACTG1, RPLP2, RPLP1, TOMM7, CCT6B, BLTP3A, AMACR, SNRPE, GSN, NAB2, CAPNS1, PDE1C,
MT2A, KDM6A, ALDH1A3, LATS1, TNRC6C, MANSC1, RBMX, RPLP0, ADAT1, COL4A2, SENP6
